Organism: Caenorhabditis elegans
Source: WormEnrichr library GO Biological Process GeneRIF Predicted zscore
Set type: genes predicted for the term from their co-expression with genes already linked to it

Genes (200):
wnk-1, atm-1, cfp-1, lin-36, bltp-2, gei-6, ccar-1, tam-1, rig-4, vab-1, thoc-2, sin-3, C49F5.6, kin-4, C32D5.10, unc-40, zyg-9, swsn-7, K09E3.7, gldr-2, hcf-1, gon-4, ergo-1, jmjd-2, kin-18,
mcm-4, B0511.12, trcs-2, pcmd-1, rgr-1, spr-5, ddx-17, cam-1, spt-5, hira-1, npp-3, tim-1, mcm-10, trr-1, npp-6, C50F2.2, emb-5, ppm-1.D, mcm-3, aspm-1, meg-4, rsa-2, ccr-4, mep-1, sas-1,
dut-1, kle-2, mes-1, hmp-2, smgl-2, mcd-1, gsox-1, gon-14, bmk-1, tlk-1, zyg-12, ssl-1, capg-1, orc-4, pqn-65, srgp-1, let-711, jhdm-1, ama-1, ubq-1, citk-1, lex-1, pbrm-1, let-418, efl-1,
lin-35, mel-28, phf-10, prp-8, ifet-1, xpo-1, picc-1, pqn-59, npp-14, him-17, evl-14, smrd-1, pole-1, smk-1, brf-1, fcd-2, nmy-2, ztf-8, apc-1, apr-1, ubr-5, lat-1, hcp-1, dsh-2, tmem-131,
dcap-2, ccep-97, mcm-2, lag-1, snrp-200, ced-9, pqe-1, rha-1, lem-4, npp-8, nfi-1, nasp-2, citk-2, ari-1.4, rif-1.1, meg-2, sur-2, ani-1, apc-17, swsn-4, noca-1, dnj-5, sdc-1, mtm-3, icp-1,
sumv-1, mes-4, npp-10, crml-1, smc-4, plk-1, Y119C1A.1, cdc-5L, C41D11.3, Y77E11A.7, dpy-28, snpc-4, scc-1, rbr-2, gld-3, cdl-1, attf-3, isw-1, pold-1, glp-1, lin-54, lin-13, him-1, patr-1, pig-1,
C08F8.3, T16G12.6, top-2, set-16, tres-1, maco-1, cip-2A, athp-1, Y48G1C.8, dscc-1, npp-21, F23D12.2, lsd-1, mip-2, hsr-9, athp-2, cyk-4, set-21, Y24F12A.1, tba-1, F26G1.1, sftb-1, imb-2, smc-3, rcor-1,
spt-16, clsp-1, met-2, F12F6.1, taf-1, smc-6, par-3, scc-3, ulp-2, mcm-7, C50B6.3, F46B6.5, ZK524.4, ints-2, mre-11, let-765, wapl-1, hcp-6, tra-2, zen-4, unc-71, orc-1, sup-17, drsh-1, W04A8.6

Set: protein complex assembly (GO:0006461)
